Phenotype: Elevated circulating sebacic acid concentration
Species: Homo sapiens
Database: Human Phenotype Ontology gene annotations
Description: Increased concentration of sebacic acid in the blood circulation.
Identifier: HP:0033325
Parent terms: is a Abnormal circulating dicarboxylic acid concentration

Genes with this phenotype in their diseases (1):
- UQCRC2 (ubiquinol-cytochrome c reductase core protein 2): mitochondrial complex III deficiency nuclear type 5 (OMIM:615160, 1/3)
